# proton-transporting ATPase activity, rotational mechanism

Organism: Sus scrofa
Source: Gene Ontology annotations
Aspect: molecular function
Evidence codes: IBA biological aspect of ancestor; IEA electronic annotation; ISS sequence or structural similarity

Enables the transfer of protons from one side of a membrane to the other by a rotational mechanism according to the reaction: ATP + H2O + 4 H+(in) => ADP + phosphate + 5 H+(out).

Genes annotated directly (2):
- ATP6V0D1 (ATPase H+ transporting V0 subunit d1): contributes to, IBA; IEA | enables, IEA
- ATP6V1A (ATPase H+ transporting V1 subunit A): contributes to, IBA | enables, IEA; ISS

Genes annotated directly: enables, IEA (14):
- A0A287BA99
- ATP6V0A1 (ATPase H+ transporting V0 subunit a1)
- ATP6V0A4 (ATPase H+ transporting V0 subunit a4)
- ATP6V0B (ATPase H+ transporting V0 subunit b)
- ATP6V0C (ATPase H+ transporting V0 subunit c)
- ATP6V1B1 (ATPase H+ transporting V1 subunit B1)
- ATP6V1B2 (ATPase H+ transporting V1 subunit B2)
- ATP6V1D (ATPase H+ transporting V1 subunit D)
- ATP6V1E1 (ATPase H+ transporting V1 subunit E1)
- ATP6V1F (ATPase H+ transporting V1 subunit F)
- ATP6V1G1 (ATPase H+ transporting V1 subunit G1)
- ATP6V1G2 (ATPase H+ transporting V1 subunit G2)
- ATP6V1G3 (ATPase H+ transporting V1 subunit G3)
- ATP6V1H (ATPase H+ transporting V1 subunit H)

Genes annotated directly: contributes to, IBA | enables, IEA (7):
A0A287A846 A0A4X1TX98 ATP6V0A2 ATP6V0D2 ATP6V0E1 ATP6V0E2 TCIRG1

Genes annotated directly: enables, IEA; IBA (4):
- A0A5G2QGM6
- ATP6V1C1 (ATPase H+ transporting V1 subunit C1)
- ATP6V1C2 (ATPase H+ transporting V1 subunit C2)
- ATP6V1E2 (ATPase H+ transporting V1 subunit E2)

Identifier: GO:0046961
Synonyms: hydrogen ion transporting ATPase activity, rotational mechanism
Parent terms: is a proton transmembrane transporter activity; is a ATPase-coupled monoatomic cation transmembrane transporter activity; is a ATPase activity, coupled to transmembrane movement of ions, rotational mechanism
